Organism: Danio rerio
Source: Gene Ontology annotations
Aspect: biological process
Evidence codes: IEA electronic annotation

Genes annotated directly (1):
- pgp (phosphoglycolate phosphatase): involved in, IEA

GO term: glycerol biosynthetic process
The chemical reactions and pathways resulting in the formation of glycerol, 1,2,3-propanetriol, a sweet, hygroscopic, viscous liquid, widely distributed in nature as a constituent of many lipids.
Identifier: GO:0006114
Synonyms: glycerol anabolism; glycerol biosynthesis; glycerol formation; glycerol synthesis
Parent terms: is a glycerol metabolic process; is a alditol biosynthetic process
